Disease: Disease Progression
Species: Homo sapiens
Database: Rat Genome Database disease ontology annotations
Description: The worsening of a disease over time. This concept is most often used for chronic and incurable diseases where the stage of the disease is an important determinant of therapy and prognosis.
Identifier: DOID:9000918
Synonyms: Disease Exacerbation; Disease Progressions
Parent terms: is a Disease Attributes
Evidence codes: EXP inferred from experiment; IEP expression pattern

Genes annotated directly (230):
- BOP1: EXP from CTD PMID:21364753
- NFE2L2: EXP from CTD PMID:32621833
- CTSB: EXP from CTD PMID:22287159
- CEBPB: EXP from CTD PMID:34973135
- CDH1: EXP from CTD PMID:19839049
- E2F5: EXP from CTD PMID:29754146
- YEATS2: EXP from CTD PMID:34686948
- ZEB1: EXP from CTD PMID:19839049
- IL1RAP: EXP from CTD PMID:27738319
- NOP56: EXP from CTD PMID:21364753
- BIRC3 (baculoviral IAP repeat containing 3): EXP from CTD PMID:34626302
- BCL2: EXP from CTD PMID:16081686
- HOXD11: EXP from CTD PMID:33614284
- TOP2A: EXP from CTD PMID:22204715
- G3BP1: EXP from CTD PMID:27106762
- KCNJ12: EXP from CTD PMID:34755307
- RELA: EXP from CTD PMID:34626302
- FOXP4-AS1: EXP from CTD PMID:34545456
- TRAP1: EXP from CTD PMID:21364753
- SNX27: EXP from CTD PMID:36029209
- ARG2: EXP from CTD PMID:23424623
- APOE: EXP from CTD PMID:24473795
- PHB1 (prohibitin 1): EXP from CTD PMID:21364753
- PTEN: EXP from CTD PMID:20729295
- WDR46: EXP from CTD PMID:21364753
- ABCA7: EXP from CTD PMID:22294766
- TAF15 (TATA-box binding protein associated factor 15): EXP from CTD PMID:21364753
- CSTA: EXP from CTD PMID:20461718
- ATF2: EXP from CTD PMID:23591579
- MMP2: EXP from CTD PMID:22321834
- ABCA13: EXP from CTD PMID:22294766
- RNF168: EXP from CTD PMID:34873829
- SUCLG1: EXP from CTD PMID:21364753
- ABCF2: EXP from CTD PMID:22294766
- NDUFA2: EXP from CTD PMID:21364753
- ABCF1: EXP from CTD PMID:22294766
- ARFGAP2: EXP from CTD PMID:21364753
- CNPY2 (canopy FGF signaling regulator 2): EXP from CTD PMID:21364753
- ALDH7A1: EXP from CTD PMID:21364753
- ABCC11: EXP from CTD PMID:22294766
- TNFSF8: EXP from CTD PMID:11552987
- DDB1: EXP from CTD PMID:21364753
- ATP7B (ATPase copper transporting beta): EXP from CTD PMID:12216079
- YAP1: EXP from CTD PMID:30703373
- SACK1A: EXP from CTD PMID:34931434
- MIR196A2: EXP from CTD PMID:27816459
- GJA1: EXP from CTD PMID:29180066
- RAB27A: EXP from CTD PMID:34291859
- LINC00115: EXP from CTD PMID:34643030
- FLT1: EXP from CTD PMID:23146280
- RAB27B (RAB27B, member RAS oncogene family): EXP from CTD PMID:34291859
- TP53: EXP from CTD PMID:30381462
- YY1: EXP from CTD PMID:21792014
- EGFR (epidermal growth factor receptor): EXP from CTD PMID:20859196
- E2F2 (E2F transcription factor 2): EXP from CTD PMID:29754146
- RASAL2 (RAS protein activator like 2): EXP from CTD PMID:34826200
- RPS21: EXP from CTD PMID:21364753
- NDUFV1: EXP from CTD PMID:21364753
- MSLN: EXP from CTD PMID:35396937
- NBAS: EXP from CTD PMID:21364753
- PA2G4 (proliferation-associated 2G4): EXP from CTD PMID:21364753
- RXRB: EXP from CTD PMID:21364753
- SERBP1 (SERPINE1 mRNA binding protein 1): EXP from CTD PMID:21364753
- MIR885: EXP from CTD PMID:27738331
- MIR4324: EXP from CTD PMID:30026881
- MIR424: EXP from CTD PMID:27538595
- RPS19: EXP from CTD PMID:21364753
- HIKESHI: EXP from CTD PMID:21364753
- SOD1: EXP from CTD PMID:29434186
- MYB: EXP from CTD PMID:34626302
- KRAS: EXP from CTD PMID:30654191
- SOD2: EXP from CTD PMID:10673208
- MIR206: EXP from CTD PMID:27538595
- GRHL2-DT: EXP from CTD PMID:33607219
- PRDX4: EXP from CTD PMID:16081686
- NDUFS1: EXP from CTD PMID:21364753
- MIR200C: EXP from CTD PMID:19839049
- E2F7: EXP from CTD PMID:29754146
- ING1: EXP from CTD PMID:21364753
- CD44 (CD44 molecule (IN blood group)): EXP from CTD PMID:34626302
- CCR5 (C-C motif chemokine receptor 5): EXP from CTD PMID:35072892
- CHEK2: EXP from CTD PMID:21364753
- C19orf33: EXP from CTD PMID:35142956
- POLR3K: EXP from CTD PMID:21364753
- HNRNPL: EXP from CTD PMID:21364753
- PDHA1: EXP from CTD PMID:21364753
- CLCN3: EXP from CTD PMID:21364753
- MIR145: EXP from CTD PMID:30026881
- PRKAB1: EXP from CTD PMID:21364753
- CDH2 (cadherin 2): EXP from CTD PMID:23876460
- MYC: EXP from CTD PMID:22321834
- SIK2: EXP from CTD PMID:34491613
- HDAC3: EXP from CTD PMID:34973135
- LOXL3: EXP from CTD PMID:35841383
- APEX1: EXP from CTD PMID:21364753
- IL1A: EXP from CTD PMID:27738319
- SP1: EXP from CTD PMID:35072892
- PSMD14: EXP from CTD PMID:30871063
- CD274: EXP from CTD PMID:27692344
- CAT: EXP from CTD PMID:10673208
- ABCD4 (ATP binding cassette subfamily D member 4): EXP from CTD PMID:22294766
- PPP2R1A (protein phosphatase 2 scaffold subunit Aalpha): EXP from CTD PMID:21364753
- MRPS18B: EXP from CTD PMID:21364753
- ABCC1 (ATP binding cassette subfamily C member 1 (ABCC1 blood group)): EXP from CTD PMID:25078270
- URM1: EXP from CTD PMID:21364753
- BMI1: EXP from CTD PMID:24571310
- IDH3B: EXP from CTD PMID:21364753
- TIAL1: EXP from CTD PMID:27106762
- EDNRA: EXP from CTD PMID:25194819
- KEAP1: EXP from CTD PMID:20124447
- MKI67: EXP from CTD PMID:29179997
- ESRRA (estrogen related receptor alpha): EXP from CTD PMID:34524571
- HCP5: EXP from CTD PMID:34331612
- MIR100: EXP from CTD PMID:30026881
- HDAC6 (histone deacetylase 6): EXP from CTD PMID:34524571
- SLC7A5: disease progression, IEP PMID:32359697
- CCT7: EXP from CTD PMID:21364753
- UBXN1: EXP from CTD PMID:21364753
- ZEB2: EXP from CTD PMID:19839049
- MRPL13: EXP from CTD PMID:21364753
- IL1B: EXP from CTD PMID:34626302
- VEGFB (vascular endothelial growth factor B): EXP from CTD PMID:23146280
- PUS1: EXP from CTD PMID:21364753
- GSTP1: EXP from CTD PMID:21364753
- EXOSC5: EXP from CTD PMID:21364753
- TNF: EXP from CTD PMID:34626302
- M6PR: EXP from CTD PMID:21364753
- CTSC: EXP from CTD PMID:21364753
- CTNNB1: EXP from CTD PMID:27738331
- PSMA3-AS1: EXP from CTD PMID:34520102
- TOP1: EXP from CTD PMID:30132517
- FKBP2 (FKBP prolyl isomerase 2): EXP from CTD PMID:21364753
- MIR33B: EXP from CTD PMID:30026881
- RPL15: EXP from CTD PMID:21364753
- ABCB4 (ATP binding cassette subfamily B member 4): EXP from CTD PMID:22294766
- SOD3: EXP from CTD PMID:16081686
- TXNIP: EXP from CTD PMID:16081686
- RHPN1-AS1: EXP from CTD PMID:36125241
- HOXD10: EXP from CTD PMID:34737577
- RAP1GAP: EXP from CTD PMID:22614916
- HIF1A (hypoxia inducible factor 1 subunit alpha): EXP from CTD PMID:30381462
- CTSLP8: EXP from CTD PMID:34510316
- LAT2: EXP from CTD PMID:32587277
- PRPF19: EXP from CTD PMID:21364753
- CLN3: EXP from CTD PMID:21364753
- NCAPG: EXP from CTD PMID:34480403
- CGA: EXP from CTD PMID:10566621
- PTOV1 (PTOV1 extended AT-hook containing adaptor protein): EXP from CTD PMID:21364753
- MIR29C: EXP from CTD PMID:30026881
- EGF: EXP from CTD PMID:21794976
- PTPA: EXP from CTD PMID:21364753
- ABT1 (activator of basal transcription 1): EXP from CTD PMID:21364753
- RPS6: EXP from CTD PMID:21364753
- RRP9: EXP from CTD PMID:21364753
- MRPS11: EXP from CTD PMID:21364753
- PTPRF: EXP from CTD PMID:21364753
- E2F4 (E2F transcription factor 4): EXP from CTD PMID:29754146
- FAT1: EXP from CTD PMID:34390292
- MIR200B: EXP from CTD PMID:19839049
- PIK3CA: EXP from CTD PMID:29106415
- LINC00852: EXP from CTD PMID:35088190
- RANBP10: EXP from CTD PMID:21364753
- COPS7A (COP9 signalosome subunit 7A): EXP from CTD PMID:21364753
- RRM1: EXP from CTD PMID:21496433
- FAM168A: EXP from CTD PMID:21364753
- CCNE1: EXP from CTD PMID:19385967
- FGD5: EXP from CTD PMID:34427968
- TERT: EXP from CTD PMID:21252717
- KDM1A: EXP from CTD PMID:22493729
- AMFR: EXP from CTD PMID:9241080
- AMOTL1 (angiomotin like 1): EXP from CTD PMID:34480788
- RPS15: EXP from CTD PMID:21364753
- RPL18: EXP from CTD PMID:21364753
- MALAT1: EXP from CTD PMID:26735578
- STAT1: EXP from CTD PMID:22488367
- ERBB3: EXP from CTD PMID:21638049
- DPAGT1 (dolichyl-phosphate N-acetylglucosaminephosphotransferase 1): EXP from CTD PMID:21364753
- ABCC6: EXP from CTD PMID:22294766
- MIR186: EXP from CTD PMID:34291859
- ZNF593: EXP from CTD PMID:21364753
- RAD23A (RAD23 nucleotide excision repair protein A): EXP from CTD PMID:21364753
- CDKL2: EXP from CTD PMID:25333262
- CCND1: EXP from CTD PMID:29103775
- EPHA2: EXP from CTD PMID:21479221
- PRDX3: EXP from CTD PMID:16081686
- ACAD8: EXP from CTD PMID:21364753
- LAMC2: EXP from CTD PMID:30381462
- SREBF2 (sterol regulatory element binding transcription factor 2): EXP from CTD PMID:21364753
- PLPP1: EXP from CTD PMID:21364753
- SYMPK: EXP from CTD PMID:21364753
- MIR21: EXP from CTD PMID:27816459
- SNX5 (sorting nexin 5): EXP from CTD PMID:21364753
- ZMIZ1-AS1 (ZMIZ1 antisense RNA 1): EXP from CTD PMID:34508303
- EPAS1: EXP from CTD PMID:26735578
- COL7A1: EXP from CTD PMID:30381462
- RIGI: EXP from CTD PMID:20170495
- HRAS: EXP from CTD PMID:12082015
- EHD1: EXP from CTD PMID:35616188
- MIR99A: EXP from CTD PMID:30026881
- NT5E: EXP from CTD PMID:34773529
- E2F8 (E2F transcription factor 8): EXP from CTD PMID:29754146
- TMEM63A: EXP from CTD PMID:21364753
- ERBB2: EXP from CTD PMID:10897039
- RPS26: EXP from CTD PMID:21364753
- VCP: EXP from CTD PMID:29693262
- CRYBG1: EXP from CTD PMID:22402438
- CDC25B: EXP from CTD PMID:39180863
- BGN: EXP from CTD PMID:35234341
- FAS: EXP from CTD PMID:11594583
- PIN1: EXP from CTD PMID:32621833
- NAXD: EXP from CTD PMID:21364753
- MIR34B: EXP from CTD PMID:30026881
- RPL13: EXP from CTD PMID:21364753
- CYP2A6: EXP from CTD PMID:21364592
- CD74 (CD74 molecule): EXP from CTD PMID:34797429
- SNRPB: EXP from CTD PMID:21364753
- ABCB1: EXP from CTD PMID:20627363
- MIR346: EXP from CTD PMID:27777383
- KLK3: EXP from CTD PMID:12644816
- RAC2: EXP from CTD PMID:35331739
- LINC01089: EXP from CTD PMID:34561789
- XPC: EXP from CTD PMID:27777383
- MIF: EXP from CTD PMID:34797429
- FGF2 (fibroblast growth factor 2): EXP from CTD PMID:12644816
- MMP9: EXP from CTD PMID:34626302
- RCHY1: EXP from CTD PMID:28191284
- BIRC2: EXP from CTD PMID:34626302
- CPSF1: EXP from CTD PMID:21364753
- ESR1: EXP from CTD PMID:20104649
- PREP: EXP from CTD PMID:21364753
